# GO0005844 polysome

Organism: Homo sapiens
Source: miEAA, miRWalk GO mature

microRNAs (93):
- hsa-let-7a-5p
- hsa-let-7b-5p
- hsa-let-7c-5p
- hsa-let-7e-5p
- hsa-let-7g-5p
- hsa-miR-1-3p
- hsa-miR-100-5p
- hsa-miR-106a-5p
- hsa-miR-106b-5p
- hsa-miR-107
- hsa-miR-10a-5p
- hsa-miR-122-5p
- hsa-miR-1226-3p
- hsa-miR-1229-3p
- hsa-miR-124-3p
- hsa-miR-125b-5p
- hsa-miR-128-3p
- hsa-miR-130b-3p
- hsa-miR-138-5p
- hsa-miR-146b-5p
- hsa-miR-148b-3p
- hsa-miR-149-5p
- hsa-miR-151a-5p
- hsa-miR-155-5p
- hsa-miR-16-5p
- hsa-miR-17-5p
- hsa-miR-182-5p
- hsa-miR-185-5p
- hsa-miR-186-5p
- hsa-miR-18a-3p
- hsa-miR-18a-5p
- hsa-miR-192-5p
- hsa-miR-193b-3p
- hsa-miR-194-5p
- hsa-miR-195-5p
- hsa-miR-196a-5p
- hsa-miR-197-3p
- hsa-miR-19b-3p
- hsa-miR-20a-5p
- hsa-miR-21-5p
- hsa-miR-212-3p
- hsa-miR-215-5p
- hsa-miR-22-3p
- hsa-miR-222-3p
- hsa-miR-23a-3p
- hsa-miR-25-3p
- hsa-miR-26a-5p
- hsa-miR-296-3p
- hsa-miR-29a-3p
- hsa-miR-29b-3p
- hsa-miR-30a-5p
- hsa-miR-30b-5p
- hsa-miR-30c-5p
- hsa-miR-30d-5p
- hsa-miR-30e-5p
- hsa-miR-31-5p
- hsa-miR-320a-3p
- hsa-miR-320c
- hsa-miR-324-3p
- hsa-miR-324-5p
- hsa-miR-326
- hsa-miR-328-3p
- hsa-miR-330-3p
- hsa-miR-335-5p
- hsa-miR-342-3p
- hsa-miR-34a-5p
- hsa-miR-375-3p
- hsa-miR-376a-3p
- hsa-miR-378a-3p
- hsa-miR-421
- hsa-miR-423-3p
- hsa-miR-455-3p
- hsa-miR-455-5p
- hsa-miR-484
- hsa-miR-503-5p
- hsa-miR-589-3p
- hsa-miR-605-5p
- hsa-miR-615-3p
- hsa-miR-628-3p
- hsa-miR-652-3p
- hsa-miR-671-5p
- hsa-miR-744-5p
- hsa-miR-769-3p
- hsa-miR-877-3p
- hsa-miR-877-5p
- hsa-miR-92a-1-5p
- hsa-miR-92a-3p
- hsa-miR-92b-3p
- hsa-miR-93-3p
- hsa-miR-93-5p
- hsa-miR-99a-5p
- hsa-miR-99b-3p
- hsa-miR-99b-5p
